congenital myopathy 26
Mus musculus, Alliance of Genome Resources disease annotations

A congenital myopathy characterized by limb muscle weakness and mild motor delay apparent from infancy that has material basis in heterozygous mutation in the TUBA4A gene on chromosome 2q35.

Identifier: DOID:0061257
Synonyms: CMYO26
Parent terms: is a autosomal dominant disease; is a congenital myopathy
Evidence codes: IEA electronic annotation

Associated genes (1):
- Tuba4a (tubulin, alpha 4A): implicated via orthology, IEA based on TUBA4A (Hsa)
